BLOC1S5 (Homo sapiens): relations recorded in curated interaction databases

BLOC1S5 interacts with ABI2 (IntAct/BioGRID) [PMID 32296183]; ABI3 (IntAct/BioGRID) [PMID 32296183]; AP3S2 (HPRD) [PMID 12019270]; APP (BioGRID) [PMID 21832049]; BCAS4 (IntAct/BioGRID) [PMID 26186194, 28514442, 33961781]; BLOC1S1 (IntAct/BioGRID/HPRD) [PMID 15102850, 22203680, 33961781]; BLOC1S2 (BIND/IntAct/BioGRID/HPRD) [PMID 12191018, 15102850, 22203680, 33961781]; BLOC1S3 (IntAct/BioGRID/HPRD) [PMID 12191018, 15102850, 22203680, 33961781]; BLOC1S4 (IntAct/BioGRID/HPRD) [PMID 12191018, 12576321, 22203680, 33961781]; BLOC1S6 (IntAct/BioGRID/HPRD) [PMID 12019270, 12191018, 15102850, 22203680, 33961781]; BORCS6 (IntAct/BioGRID) [PMID 26186194, 28514442, 33961781]; BORCS8 (BioGRID) [PMID 33961781]; BRK1 (BioGRID) [PMID 33961781]; CSNK1E (BioGRID) [PMID 33961781]; DCUN1D1 (BioGRID) [PMID 21145461]; DSG4 (BioGRID) [PMID 33961781]; DTNBP1 (BIND/IntAct/BioGRID/HPRD) [PMID 12191018, 15102850, 16448387, 22203680, 26186194, 28514442 and 1 more]; H1-5 (BioGRID) [PMID 33961781]; H2AC20 (BioGRID) [PMID 33961781]; HSBP1 (IntAct/BioGRID) [PMID 32296183]; HUWE1 (BioGRID) [PMID 25147182]; KRT27 (BioGRID) [PMID 33961781]; KXD1 (BioGRID) [PMID 33961781]; LRRC15 (BioGRID) [PMID 33961781]; LRRK1 (IntAct/BioGRID) [PMID 24947832, 29513927].
BLOC1S5 interacts with OIP5 (IntAct/BioGRID) [PMID 32296183]; PBX2 (IntAct/BioGRID) [PMID 32296183]; PKNOX1 (IntAct/BioGRID) [PMID 32296183]; PTP4A2 (BioGRID) [PMID 36300783]; S100A2 (BioGRID) [PMID 33961781]; SELENBP1 (BioGRID) [PMID 33961781]; SERGEF (BioGRID) [PMID 33961781]; SMARCD1 (IntAct/BioGRID) [PMID 32296183]; SNAP29 (BioGRID) [PMID 33961781]; SNAPIN (IntAct/BioGRID/HPRD) [PMID 12191018, 15102850, 22203680, 33961781]; SQSTM1 (IntAct/BioGRID) [PMID 20562859]; TEX35 (IntAct/BioGRID) [PMID 26186194, 28514442, 33961781]; TRIM69 (IntAct/BioGRID) [PMID 28514442, 33961781]; TSNAX (IntAct/BioGRID) [PMID 25416956, 32296183]; WHAMMP3 (BioGRID) [PMID 33961781]; XPO1 (BioGRID) [PMID 26673895]; YOD1 (BioGRID) [PMID 19615732]; ZRANB1 (BioGRID) [PMID 35944360].
BLOC1S5 is in a complex with AP3B1 (CORUM) [PMID 16837549]; AP3B2 (CORUM) [PMID 16837549]; AP3D1 (CORUM) [PMID 16837549]; AP3M1 (CORUM) [PMID 16837549]; AP3M2 (CORUM) [PMID 16837549]; AP3S1 (CORUM) [PMID 16837549]; AP3S2 (CORUM) [PMID 16837549]; BLOC1S1 (IntAct/CORUM) [PMID 14681455, 15102850, 16837549, 22203680]; BLOC1S2 (IntAct/CORUM) [PMID 14681455, 15102850, 16837549, 22203680]; BLOC1S3 (IntAct/CORUM) [PMID 14681455, 15102850, 16837549, 22203680]; BLOC1S4 (IntAct/CORUM) [PMID 14681455, 15102850, 16837549, 22203680]; BLOC1S6 (IntAct/CORUM) [PMID 14681455, 15102850, 16837549, 22203680]; DTNBP1 (IntAct/CORUM) [PMID 14681455, 15102850, 16837549, 22203680]; HPS3 (CORUM) [PMID 16837549]; HPS5 (CORUM) [PMID 16837549]; HPS6 (CORUM) [PMID 16837549]; SNAPIN (IntAct/CORUM) [PMID 14681455, 15102850, 16837549, 22203680].